Organism: Danio rerio
Source: FishEnrichr library Phenotype GeneRIF Predicted zscore
Set type: genes predicted for the term from their co-expression with genes already linked to it

Genes (96):
- isl2a (ISL LIM homeobox 2a)
- vdac2 (voltage-dependent anion channel 2)
- mylpfa (myosin light chain, phosphorylatable, fast skeletal muscle a)
- vclb (vinculin b)
- meis3 (myeloid ecotropic viral integration site 3)
- znf503 (zinc finger protein 503)
- tnnt2c (troponin T2c, cardiac)
- macf1a (microtubule actin crosslinking factor 1a)
- cemip2 (cell migration inducing hyaluronidase 2)
- nr2e1 (nuclear receptor subfamily 2, group E, member 1)
- myo18ab (myosin XVIIIA b)
- hapln1a (hyaluronan and proteoglycan link protein 1a)
- zeb1b (zinc finger E-box binding homeobox 1b)
- rock2a (rho-associated, coiled-coil containing protein kinase 2a)
- cav3 (caveolin 3)
- tfap2a (transcription factor AP-2 alpha)
- smyd1b (SET and MYND domain containing 1b)
- naca (nascent polypeptide associated complex subunit alpha)
- dusp6 (dual specificity phosphatase 6)
- fzd7a (frizzled class receptor 7a)
- chrnd (cholinergic receptor nicotinic delta subunit)
- lrrc39 (leucine rich repeat containing 39)
- frem1b (Fras1 related extracellular matrix 1b)
- dtnba (dystrobrevin, beta a)
- meis1b (Meis homeobox 1 b)
- cxcl12b (C-X-C motif chemokine ligand 12b)
- paics (phosphoribosylaminoimidazole carboxylase, phosphoribosylaminoimidazole succinocarboxamide synthetase)
- tbx2b (T-box transcription factor 2b)
- actc2 (actin, alpha, cardiac muscle 2)
- actn3a (actinin alpha 3a)
- ascl1b (achaete-scute family bHLH transcription factor 1b)
- vsx2 (visual system homeobox 2)
- myo18aa (myosin XVIIIAa)
- arxa (aristaless related homeobox a)
- ptch2 (patched 2)
- ewsr1a (EWS RNA binding protein 1a)
- ajuba (ajuba LIM protein)
- cdh2 (cadherin 2, type 1, N-cadherin (neuronal))
- cdon (cell adhesion associated, oncogene regulated)
- fzd2 (frizzled class receptor 2)
- col4a5 (collagen type IV alpha 5 chain)
- msrb3 (methionine sulfoxide reductase B3)
- nr2f1a (nuclear receptor subfamily 2, group F, member 1a)
- stac3 (SH3 and cysteine rich domain 3)
- dbx1b (developing brain homeobox 1b)
- gli2b (GLI family zinc finger 2b)
- rpl5a (ribosomal protein L5a)
- fbn3 (fibrillin 3)
- otpa (orthopedia homeobox a)
- frem3 (Fras1 related extracellular matrix 3)
- smyhc1 (slow myosin heavy chain 1)
- mybpc2b (myosin binding protein Cb)
- tnnt3a (troponin T type 3a (skeletal, fast))
- mef2ca (myocyte enhancer factor 2ca)
- gli1 (GLI family zinc finger 1)
- ngs (notochord granular surface)
- ybx1 (Y box binding protein 1)
- notch3 (notch receptor 3)
- hoxd4a (homeobox D4a)
- slit3 (slit homolog 3 (Drosophila))
- cav1 (caveolin 1)
- plod1a (procollagen-lysine, 2-oxoglutarate 5-dioxygenase 1a)
- mdka (midkine a)
- smad1 (SMAD family member 1)
- myh10 (myosin, heavy chain 10, non-muscle)
- epha4a (eph receptor A4a)
- jam3b (junctional adhesion molecule 3b)
- gatm (glycine amidinotransferase (L-arginine:glycine amidinotransferase))
- rapsn (receptor-associated protein of the synapse, 43kD)
- yap1 (Yes1 associated transcriptional regulator)
- flncb (filamin C, gamma b (actin binding protein 280))
- gas6 (growth arrest specific 6)
- fgfr2 (fibroblast growth factor receptor 2)
- unc45b (unc-45 myosin chaperone B)
- hsp90aa1.1 (heat shock protein 90 alpha family class A member 1, tandem duplicate 1)
- neurog1 (neurogenin 1)
- lfng (LFNG O-fucosylpeptide 3-beta-N-acetylglucosaminyltransferase)
- dla (deltaA)
- zbtb16a (zinc finger and BTB domain containing 16a)
- atp1a2a (ATPase Na+/K+ transporting subunit alpha 2a)
- pou3f2b (POU class 3 homeobox 2b)
- akt2 (AKT serine/threonine kinase 2)
- tmod4 (tropomodulin 4 (muscle))
- col4a6 (collagen, type IV, alpha 6)
- tnni2a.4 (troponin I type 2a (skeletal, fast), tandem duplicate 4)
- zeb2a (zinc finger E-box binding homeobox 2a)
- fras1 (Fraser extracellular matrix complex subunit 1)
- col18a1a (collagen type XVIII alpha 1 chain a)
- boc (BOC cell adhesion associated, oncogene regulated)
- wls (Wnt ligand secretion mediator)
- dld (deltaD)
- amotl2a (angiomotin like 2a)
- gpib (glucose-6-phosphate isomerase b)
- ppp2r3a (protein phosphatase 2, regulatory subunit B'', alpha)
- igf2bp1 (insulin like growth factor 2 mRNA binding protein 1)
- gja2 (gap junction protein, alpha 2)

Gene list: myoblast fusion
